protein-N-terminal glutamine amidohydrolase activity
Arabidopsis thaliana, Gene Ontology annotations

Catalysis of the reaction: N-terminal L-glutaminyl-[protein] + H2O = N-terminal L-glutamyl-[protein] + NH4+. This reaction is the deamidation of an N-terminal glutamine residue of a protein.

Identifier: GO:0070773
Synonyms: NtQ-amidase activity
Parent terms: is a hydrolase activity, acting on carbon-nitrogen (but not peptide) bonds, in linear amides; is a catalytic activity, acting on a protein
Aspect: molecular function
Evidence codes: EXP inferred from experiment; IBA biological aspect of ancestor; IEA electronic annotation

Genes annotated directly (1):
- AT2G41760 (amino-terminal glutamine amidohydrolase): enables, EXP PMID:30117535; IEA; IBA
